Organism: Homo sapiens
Source: Enrichr library Rare Diseases AutoRIF ARCHS4 Predictions
Set type: genes associated with a disease
Resource: https://amp.pharm.mssm.edu/geneshot/

Genes (200):
GBP7, GYS2, INHBC, ITIH4, GLYCTK, AADAC, MTND4P20, HGD, ADH4, ACSM5, FMO3, HGFAC, ACOX2, F9, MST1P2, PON1, AGXT2, PLA2G12B, UGT2B10, APOA2, SERPINA7, SLC22A1, SEC16B, BHMT2, C3,
UROC1, PRODH2, ITIH2, SAA4, UGT1A4, AHSG, GCKR, HAO1, ADH1A, TM4SF5, AMDHD1, C2orf72, MLXIPL, ACSM2B, CYP2C9, SARDH, VTN, FGB, HYAL1, CFI, GLYAT, CFB, UGT1A3, MBL2, UGT2B7,
APOB, CFHR1, C5, RGN, PAH, ASGR1, APOC2, ASL, C3P1, ENTPD5, APOF, ABCG5, UGT2B15, ANG, F7, ALB, ORM1, APOH, PCK1, EHHADH, AFM, A1CF, ABCB11, PCK2, C8B,
SERPINA4, PC, ACOT12, F2, BHMT, F11, KNG1, C4B, PLGLB2, NR1I2, SLC25A47, CFHR4, CYP2A6, SERPINA11, HNF4A, UGT2B4, APCS, CFHR5, SERPINA5, OTC, RP11-407N17.3, CFH, SERPINA10, CIDEB, C4A,
GJB1, HABP2, CYP2D6, POR, APOA5, SLC2A2, ORM2, CPN1, CYP2C8, HPX, SLCO1B1, SERPINC1, APOC4-APOC2, C4BPA, HP, AKR1C4, HPD, ABCC2, MAT1A, AGT, CFHR2, FGL1, AGXT, SERPIND1, TMPRSS6,
ANGPTL3, FGG, G6PC1, APOM, SULT2A1, F10, A2M, MASP2, CYP2C18, RP5-966M1.6, DPYS, RBP5, EPHX1, HRG, ALDH4A1, F12, SLC22A7, C9, HSD17B6, ACSM2A, TDO2, PROC, ABCG8, SERPINF2, MST1,
ARG1, FGA, SLC39A14, ABCB4, CES1, CYP8B1, PIPOX, PGLYRP2, ABCC6, HPR, PLG, PCSK6, NAT2, CYP4A22, HAO2, TAT, CP, ASGR2, FTCD, SLC38A3, AOX1, SMLR1, HPN, C8A, C6,
SELENOP, SEMA4G, AMBP, TF, FMO5, CPB2, SLC10A1, F5, RBP4, RP4-608O15.3, ADH6, CYP4A11, C2, BAAT, NR1H4, F13B, ITIH1, SLC28A1, CYP4F2, ITIH3, CYP2E1, CFHR3, APOC3, SERPINA1, APOC1

Gene set: Hypobetalipoproteinemia familial
